# metaphase/anaphase transition of mitotic cell cycle

Organism: Macaca mulatta
Source: Gene Ontology annotations
Aspect: biological process
Evidence codes: IBA biological aspect of ancestor; IEA electronic annotation

The cell cycle process in which a cell progresses from metaphase to anaphase during mitosis, triggered by the activation of the anaphase promoting complex by Cdc20/Sleepy homolog which results in the degradation of Securin.

Genes annotated directly (4):
- ANAPC1 (anaphase promoting complex subunit 1): involved in, IBA
- CDC27 (cell division cycle 27): involved in, IBA
- TACC3 (transforming acidic coiled-coil containing protein 3): involved in, IEA
- ANAPC2 (anaphase promoting complex subunit 2): involved in, IBA

Identifier: GO:0007091
Synonyms: metaphase/anaphase transition by anaphase-promoting complex-dependent proteasomal ubiquitin-dependent protein catabolic process; mitotic metaphase/anaphase transition
Parent terms: is a mitotic cell cycle phase transition; is a metaphase/anaphase transition of cell cycle
